microRNA set: response to extracellular stimulus (GO:0009991)
Species: Homo sapiens
Database: miEAA, GO Annotations indirect mature

microRNAs (43):
- hsa-let-7e-5p
- hsa-miR-122b-5p
- hsa-miR-142-3p
- hsa-miR-143-3p
- hsa-miR-1827
- hsa-miR-1910-3p
- hsa-miR-193b-5p
- hsa-miR-2682-5p
- hsa-miR-296-3p
- hsa-miR-3160-3p
- hsa-miR-34b-5p
- hsa-miR-4252
- hsa-miR-4477a
- hsa-miR-4486
- hsa-miR-4487
- hsa-miR-449c-5p
- hsa-miR-4649-5p
- hsa-miR-4708-5p
- hsa-miR-4770
- hsa-miR-4793-3p
- hsa-miR-501-5p
- hsa-miR-508-5p
- hsa-miR-548at-5p
- hsa-miR-558
- hsa-miR-6088
- hsa-miR-648
- hsa-miR-6511a-5p
- hsa-miR-6512-3p
- hsa-miR-652-3p
- hsa-miR-661
- hsa-miR-6720-5p
- hsa-miR-6729-5p
- hsa-miR-6789-3p
- hsa-miR-6806-5p
- hsa-miR-6808-5p
- hsa-miR-6840-3p
- hsa-miR-6849-3p
- hsa-miR-6893-5p
- hsa-miR-766-3p
- hsa-miR-7703
- hsa-miR-874-5p
- hsa-miR-939-3p
- hsa-miR-940
